# NCOA2 (nuclear receptor coactivator 2)

Organism: Homo sapiens
Source: ChEA3 tissue library, circulatory
Content: genes co-expressed with the factor in samples of this tissue

Co-expressed genes (300):
FBXL4, PPM1A, ZDHHC17, ZNF441, BCLAF3, ZNF780A, MYO9A, GABPB2, SNX13, NF1, DYRK2, ZNF615, ZNF780B, TRPM7, ZNF37BP, MKLN1, ZNF546, PRDM5, STK3, ZNF548, RNASEL, FBXO25, EFCAB6, ZNF736, PLEKHA5,
RUFY3, ZNF44, SSBP2, ZBTB37, FOXO3, FBXL3, PPIP5K2, VPS13B, SHPRH, SPEF2, ZNF264, POLR1HASP, KMT2C, ZBTB44, EFHC1, TMOD2, ALMS1, MLH3, ZNF471, CEP350, ZNF844, KANSL1L, UBN2, ZNF91, FER,
PTAR1, ACAP2, WDR7, CPLANE1, MBD5, CDKL5, CCDC144BP, CARF, GK5, MINDY2, HELZ, ZNF224, BICRAL, ZNF638, ZNF37A, ZNF621, ZNF655, TBL1XR1, BRAF, DDHD1, MON2, AC024560.3, CAPS2, EBF1, LNPEP,
USP33, THAP6, ZNF280D, MYSM1, ZNF233, ZNF439, BRWD1, DMXL1, BLTP1, ZNF788P, EPS15, WHAMMP3, ZNF717, ZNF160, POLK, KIAA0825, HIPK3, ZBTB41, S100PBP, CCDC171, ZSCAN30, ZNF605, SYNE1, CLN5, CCDC122,
GPATCH2L, MED13, TAOK1, CCDC91, SMAD4, SERINC5, PUS7L, HACE1, LYST, ZNF549, CCDC30, OGA, KCNT2, ZNF529, PCNX1, JMY, HELB, SCAI, PHC3, ASAH1, PURA, INPP5B, BMS1P1, SLC35A3, AKAP11,
SPATA6, CFAP69, TTC39B, MAGI2, NPHP3, BMPR1A, N4BP2L2, TRIM4, INPP4B, RBM12B, GPR155, DENND1B, DZIP3, ZC3H6, TBC1D32, KCNV1, TUBE1, ELF2, TEX9, NHLRC3, PTGR2, KAT6B, CCDC7, CCDC66, TPTEP1,
TFDP2, SPIDR, ASPA, FAM13B, ZDHHC15, RPAP2, RGMA, ICA1L, RP11-33B1.1, CBLB, ABCA6, LHFPL5, MTO1, TRAPPC3L, ZNF141, ZNF470, FGGY, DTWD2, PTEN, CYP46A1, REV3L, TMEM45A, DELEC1, NBPF1, MTX3,
SOX5, ARHGAP26, SPG11, ZNF347, ZBTB25, ANGEL2, NOPCHAP1, UTS2B, NXNL2, USP34, WDFY2, RALGAPA1, SLC2A5, CHD9, TTBK2, POU5F2, ZNF480, INTU, BEND6, RORA, EPHX2, KIAA2012, ZNF445, TIGD1, DICER1,
USF3, SMAD2, ARID2, CLK4, NBEAL1, LAMA2, C4BPB, UBR2, SETDB2, ANK2, ZNF611, NOTCH2NLA, STK33, ZNF528, ABCC9, PTBP2, NAB1, CECR7, LECT2, CYP4V2, MED13L, VPS13C, MITF, FTO, NEK1,
GOLGA2P5, FGF13, AP3B2, EYS, ERVW-1, ZNF891, JAK2, PIK3CA, KLF12, VNN3P, AGO3, CCDC144A, CYB5R4, CLASP2, WHAMMP2, INO80D, ZBTB20, MUC20, SMG1, POTEC, PDE7A, PLEKHM3, ZNF667, RCOR3, BLOC1S6,
RP11-455G16.1, ANKRD10, RAB11FIP2, SRGAP3, NCOA3, RP11-504P24.3, DMTF1, SH3YL1, CHP2, ZNF154, ADAMTS5, RP11-749H20.3, ZNF558, ATXN1, MTURN, RP11-1023L17.1, ZNF440, UBXN2B, DPY19L2P2, RABGAP1L, KCTD18, CCDC148, ZNF506, NUDT16L2P, PGBD2,
SRD5A1, ATP9B, DOK6, CTD-2554C21.2, ABAT, CCDC125, FBXO3, RDH16, PPP2R2B, PCCA, CA5B, EEIG2, PCDHA4, ATXN7, SPATA6L, TUT4, ALG10B, SOS1, TAPT1, ZNF197, CNTLN, SLC25A36, TBC1D12, ZNF568, TMEM106B
